SOAT1
Homo sapiens, miEAA, NPInter mature

microRNAs (34):
- hsa-miR-1248
- hsa-miR-1287-5p
- hsa-miR-134-5p
- hsa-miR-138-1-3p
- hsa-miR-16-2-3p
- hsa-miR-186-3p
- hsa-miR-195-3p
- hsa-miR-218-2-3p
- hsa-miR-26a-2-3p
- hsa-miR-298
- hsa-miR-300
- hsa-miR-3118
- hsa-miR-3125
- hsa-miR-3164
- hsa-miR-320e
- hsa-miR-338-3p
- hsa-miR-33a-3p
- hsa-miR-381-3p
- hsa-miR-382-3p
- hsa-miR-4297
- hsa-miR-4307
- hsa-miR-452-3p
- hsa-miR-500a-3p
- hsa-miR-502-3p
- hsa-miR-516a-3p
- hsa-miR-516b-3p
- hsa-miR-578
- hsa-miR-607
- hsa-miR-618
- hsa-miR-656-3p
- hsa-miR-659-3p
- hsa-miR-758-3p
- hsa-miR-877-3p
- hsa-miR-942-5p
